Organism: Homo sapiens
Source: Enrichr library PhenGenI Association 2021
Set type: genes mapped to variants associated with a trait
Resource: https://www.ncbi.nlm.nih.gov/gap/phegeni

Genes (102):
BPNT2, ZHX3, LINC01122, BHLHE41, SNCAIP-AS3, KAZN, LINC01250, ERG, EGFLAM, SPATA20P1, RASL11B, TFAP2D, NLK, MIR100HG, CYMP, SPANXN4, HSPE1P20, HNRNPA1P46, SCN3B, CORO1B, BAZ1A, SLC4A8, RNA5SP244, SMUG1P1, FSTL4,
MIR182, TLE3, EMB, MIR1289-2, LINC00593, TNC, FYB1, ELF2P2, ADAMTS6, PTPRD, TSLIG3A, LINC02393, ISCA1P2, CDH8, ACAA2, CUL3, ATP6V0E1P3, RPL31P9, DCLK2, PALMD, MYT1L-AS1, GRM8, RNF24, DGKG, MAGEC2,
ERRFI1, MACROD2, TAF1B, APBB2, RSL24D1P7, LINC02901, PIWIL4, PLPPR4, ZNF202, HNRNPKP3, SORL1, PBRM1, FLRT3, STOX2, GPRIN3, SNCA, SLC24A3, CSTF3, HCN1, NAV3, CSE1L, TGFA, RPL9P23, RPL23AP54, BRD7P6,
SPSB4, DSEL, ENPP6, PPP4R3A, RAB4A, NDC1, MICAL2, ERVMER34-1, YWHAQ, AMOTL1, RPL37P6, GPR152, LOC101928964, SCN8A, DOCK10, RASGRP3, RPL31P39, BRINP3, AGK, NT5C2, DKK3, BICRA, MIR6720, SCP2D1, ARGFXP1,
ATP5MK, DPP10

Gene list: Mood Disorders
